# positive regulation of gastrulation

Organism: Bos taurus
Source: Gene Ontology annotations
Aspect: biological process
Evidence codes: IEA electronic annotation; ISS sequence or structural similarity

Any process that activates or increases the frequency, rate or extent of gastrulation.

Genes annotated directly (5):
- OSR1 (odd-skipped related transcription factor 1): involved in, ISS; IEA
- OTX2 (orthodenticle homeobox 2): involved in, ISS
- RACK1 (receptor for activated C kinase 1): involved in, ISS
- SCX (scleraxis bHLH transcription factor): involved in, ISS
- TENM4 (teneurin transmembrane protein 4): involved in, IEA

Identifier: GO:2000543
Parent terms: is a regulation of gastrulation; is a positive regulation of embryonic development
Regulates: positively regulates gastrulation
